Compound: diethylstilbestrol
Species: Homo sapiens
Database: DSigDB
Evidence: ChEMBL activity

Targets (4):
- CYP2C19 (cytochrome P450 family 2 subfamily C member 19)
- CYP2C9 (cytochrome P450 family 2 subfamily C member 9)
- CYP2D6 (cytochrome P450 family 2 subfamily D member 6 (gene/pseudogene))
- CYP3A4 (cytochrome P450 family 3 subfamily A member 4): Potency 10000.0 nM
